Organism: Homo sapiens
Source: Harmonizome dataset GO Molecular Function Annotations 2025
Set type: molecular function
Association: gene-molecular function associations from curated gene annotations
Measurement: association by literature curation

Genes (73):
- RNASE11 (ribonuclease A family member 11 (inactive))
- NOB1 (NIN1 (RPN12) binding protein 1 homolog)
- RNASE3 (ribonuclease A family member 3)
- CNOT7 (CCR4-NOT transcription complex subunit 7)
- ERN2 (endoplasmic reticulum to nucleus signaling 2)
- ENDOG (endonuclease G)
- DICER1 (dicer 1, ribonuclease III)
- EXOSC8 (exosome component 8)
- SLFN14 (schlafen family member 14)
- EXOSC1 (exosome component 1)
- RNASE1 (ribonuclease A family member 1, pancreatic)
- INTS11 (integrator complex subunit 11)
- MBLAC1 (metallo-beta-lactamase domain containing 1)
- CPSF3 (cleavage and polyadenylation specific factor 3)
- DIS3L2 (DIS3 like 3'-5' exoribonuclease 2)
- AZGP1 (alpha-2-glycoprotein 1, zinc-binding)
- RNASE12 (ribonuclease A family member 12 (inactive))
- PIWIL4 (piwi like RNA-mediated gene silencing 4)
- PIWIL3 (piwi like RNA-mediated gene silencing 3)
- SAMHD1 (SAM and HD domain containing deoxynucleoside triphosphate triphosphohydrolase 1)
- RNASEK (ribonuclease K)
- ZC3H12D (zinc finger CCCH-type containing 12D)
- EXOG (exo/endonuclease G)
- RNASEH1 (ribonuclease H1)
- KHNYN (KH and NYN domain containing)
- RCL1 (RNA terminal phosphate cyclase like 1)
- ZC3H12B (zinc finger CCCH-type containing 12B)
- EXOSC10 (exosome component 10)
- RNASE8 (ribonuclease A family member 8)
- EXOSC4 (exosome component 4)
- ERN1 (endoplasmic reticulum to nucleus signaling 1)
- RNASE13 (ribonuclease A family member 13 (inactive))
- AGO1 (argonaute RISC component 1)
- PDE12 (phosphodiesterase 12)
- ZC3H12A (zinc finger CCCH-type containing 12A)
- PIWIL1 (piwi like RNA-mediated gene silencing 1)
- NYNRIN (NYN domain and retroviral integrase containing)
- RNASE6 (ribonuclease A family member 6)
- ELAC2 (elaC ribonuclease Z 2)
- AGO4 (argonaute RISC component 4)
- RNASE4 (ribonuclease A family member 4)
- ANG (angiogenin)
- RNASET2 (ribonuclease T2)
- TSNAX (translin associated factor X)
- RNASEH2A (ribonuclease H2 subunit A)
- DCPS (decapping enzyme, scavenger)
- LACTB2 (lactamase beta 2)
- SMG6 (SMG6 nonsense mediated mRNA decay factor)
- ENDOU (endonuclease, poly(U) specific)
- PPP1R8 (protein phosphatase 1 regulatory subunit 8)
- EXOSC5 (exosome component 5)
- EXOSC7 (exosome component 7)
- ZC3H12C (zinc finger CCCH-type containing 12C)
- PIWIL2 (piwi like RNA-mediated gene silencing 2)
- RNASE9 (ribonuclease A family member 9 (inactive))
- CNOT6 (CCR4-NOT transcription complex subunit 6)
- EXOSC3 (exosome component 3)
- SLFN12 (schlafen family member 12)
- AGO2 (argonaute RISC catalytic component 2)
- RNASEL (ribonuclease L)
- RNASE7 (ribonuclease A family member 7)
- ELAC1 (elaC ribonuclease Z 1)
- YBEY (ybeY metalloendoribonuclease)
- AGO3 (argonaute RISC catalytic component 3)
- RNASE2 (ribonuclease A family member 2)
- RNASE10 (ribonuclease A family member 10 (inactive))
- ANKZF1 (ankyrin repeat and zinc finger peptidyl tRNA hydrolase 1)
- EXOSC9 (exosome component 9)
- N4BP1 (NEDD4 binding protein 1)
- EXOSC6 (exosome component 6)
- SND1 (staphylococcal nuclease and tudor domain containing 1)
- EXOSC2 (exosome component 2)
- SLFN13 (schlafen family member 13)

Gene list: RNA nuclease activity
Link: http://amigo.geneontology.org/amigo/term/GO:0004540
